Organism: Homo sapiens
Source: Harmonizome dataset PFOCR Pathway Figure Associations 2024
Set type: pathway
Association: protein-pathway associations extracted from figures in published literature
Measurement: association by literature curation

Genes (22):
- ULK1 (unc-51 like autophagy activating kinase 1)
- PDCD4 (programmed cell death 4)
- CAD (carbamoyl-phosphate synthetase 2, aspartate transcarbamylase, and dihydroorotase)
- TSC2 (TSC complex subunit 2)
- TBC1D7 (TBC1 domain family member 7)
- TFEB (transcription factor EB)
- EGFR (epidermal growth factor receptor)
- TSC1 (TSC complex subunit 1)
- GRB2 (growth factor receptor bound protein 2)
- HIF1A (hypoxia inducible factor 1 subunit alpha)
- PDK1 (pyruvate dehydrogenase kinase 1)
- MTHFD2 (methylenetetrahydrofolate dehydrogenase (NADP+ dependent) 2, methenyltetrahydrofolate cyclohydrolase)
- EIF4B (eukaryotic translation initiation factor 4B)
- ATF4 (activating transcription factor 4)
- NF1 (neurofibromin 1)
- FOXO1 (forkhead box O1)
- GSK3B (glycogen synthase kinase 3 beta)
- SLC38A9 (solute carrier family 38 member 9)
- RHEB (Ras homolog, mTORC1 binding)
- EIF4E (eukaryotic translation initiation factor 4E)
- PTEN (phosphatase and tensin homolog)
- UVRAG (UV radiation resistance associated)

Set: PMC10506410__F1
MTOR Signaling Network (A) Overview of the mTOR signaling pathway (B–D) mTORC1 signaling in mRNA translation, metabolism, and protein turnover (E) mTORC2 signaling function (Pathway Figure Optical Character Recognition, )
Study: PMC10506410
Link: https://pfocr.wikipathways.org/figures/PMC10506410__F1.html
